Organism: Homo sapiens
Source: Enrichr library Rummagene transcription factors
Set type: gene sets mined from supplementary tables of open-access papers
Resource: https://rummagene.com/

Genes (30):
INTS7, MIS12, HAMP, PPP2R2D, TAF1D, B3GALNT2, RNASEH2A, ADRB3, VPS33A, LMX1B, UFL1, HSPA1A, ZNF486, ZNF722, HESX1, INPP5F, KCTD20, RALGPS1, NRG4, CENPB, GALNT10, ZNF679, IL1R1, MED6, LBR,
TRAF7, ZNF506, ZFYVE16, ZNF735, ZBED6

Gene list: PMC9746818-jciinsight-7-152886-s077.pdf-48-ENSG00000010803 SCMH1
Study: PMC9746818
